GO term: interleukin-23 receptor binding
Species: Sus scrofa
Database: Gene Ontology annotations
Description: Binding to an interleukin-23 receptor.
Identifier: GO:0045519
Parent terms: is a cytokine receptor binding
Aspect: molecular function
Evidence codes: IEA electronic annotation

Genes annotated directly (2):
- IL23A (interleukin 23 subunit alpha): contributes to, IEA
- IL12B (interleukin 12B): contributes to, IEA
